Organism: Sus scrofa
Source: miEAA, miRBase Seed family mature

microRNAs (2):
ssc-miR-27b-3p ssc-miR-27a

microRNA set: UCACAGU
